hypodermis
Mus musculus, Alliance of Genome Resources curated wild-type expression

Identifier: EMAPA:37505
Parent terms: part of integument
Aspect: anatomical structure

Genes expressed here (1):
- Clec3b (C-type lectin domain family 3, member b): (TS26, RNA in situ) PMID:32640236
